Organism: Homo sapiens
Source: Human Phenotype Ontology gene annotations

Genes with this phenotype in their diseases (29):
- ATXN2 (ataxin 2): late-onset Parkinson disease (OMIM:168600)
- CHMP2B (charged multivesicular body protein 2B): Progressive non-fluent aphasia (ORPHA:100070)
- LRRK2 (leucine rich repeat kinase 2): autosomal dominant Parkinson disease 8 (OMIM:607060); Hereditary late-onset Parkinson disease (ORPHA:411602, occasional)
- VPS35 (VPS35 retromer complex component): Hereditary late-onset Parkinson disease (ORPHA:411602, occasional)
- MAPT (microtubule associated protein tau): late-onset Parkinson disease (OMIM:168600); Progressive non-fluent aphasia (ORPHA:100070)
- EIF4G1 (eukaryotic translation initiation factor 4 gamma 1): Parkinson disease 18, autosomal dominant, susceptibility to (OMIM:614251); Hereditary late-onset Parkinson disease (ORPHA:411602, occasional)
- VPS13C (vacuolar protein sorting 13 homolog C): autosomal recessive early-onset Parkinson disease 23 (OMIM:616840, 1/1)
- DNAJC13 (DnaJ heat shock protein family (Hsp40) member C13): Hereditary late-onset Parkinson disease (ORPHA:411602, occasional)
- FBXO7 (F-box protein 7): Parkinsonian-pyramidal syndrome (ORPHA:171695, occasional)
- TBP (TATA-box binding protein): late-onset Parkinson disease (OMIM:168600)
- TIA1 (TIA1 cytotoxic granule associated RNA binding protein): amyotrophic lateral sclerosis 26 with or without frontotemporal dementia (OMIM:619133, 5/5)
- ATXN8OS (ATXN8 opposite strand lncRNA): late-onset Parkinson disease (OMIM:168600)
- GBA1 (glucosylceramidase beta 1): Hereditary late-onset Parkinson disease (ORPHA:411602, occasional); late-onset Parkinson disease (OMIM:168600); Lewy body dementia (OMIM:127750)
- GRN (granulin precursor): GRN-related frontotemporal lobar degeneration with Tdp43 inclusions (OMIM:607485); Progressive non-fluent aphasia (ORPHA:100070)
- VCP (valosin containing protein): Progressive non-fluent aphasia (ORPHA:100070)
- ADH1C (alcohol dehydrogenase 1C (class I), gamma polypeptide): late-onset Parkinson disease (OMIM:168600)
- RAB39B (RAB39B, member RAS oncogene family): early-onset parkinsonism-intellectual disability syndrome (OMIM:311510)
- MT-TT (mitochondrially encoded tRNA threonine): late-onset Parkinson disease (OMIM:168600)
- GIGYF2 (GRB10 interacting GYF protein 2): Hereditary late-onset Parkinson disease (ORPHA:411602, occasional)
- SNCAIP (synuclein alpha interacting protein): late-onset Parkinson disease (OMIM:168600)
- ATXN3 (ataxin 3): late-onset Parkinson disease (OMIM:168600)
- NR4A2 (nuclear receptor subfamily 4 group A member 2): late-onset Parkinson disease (OMIM:168600)
- PLA2G6 (phospholipase A2 group VI): neurodegeneration with brain iron accumulation 2B (OMIM:610217)
- C19orf12 (chromosome 19 open reading frame 12): neurodegeneration with brain iron accumulation 4 (OMIM:614298)
- SNCA (synuclein alpha): autosomal dominant Parkinson disease 4 (OMIM:605543); Parkinsonian-pyramidal syndrome (ORPHA:171695, occasional); Hereditary late-onset Parkinson disease (ORPHA:411602, occasional); 2 more
- PSEN1 (presenilin 1): Progressive non-fluent aphasia (ORPHA:100070)
- SNCB (synuclein beta): Lewy body dementia (OMIM:127750)
- TREM2 (triggering receptor expressed on myeloid cells 2): Progressive non-fluent aphasia (ORPHA:100070)
- TMEM106B (transmembrane protein 106B): Progressive non-fluent aphasia (ORPHA:100070)

Genes in whose patients this phenotype was looked for and not seen (1):
- PRKN (parkin RBR E3 ubiquitin protein ligase): autosomal recessive juvenile Parkinson disease 2 (OMIM:600116, 0/1)

Phenotype: Lewy bodies
Identifier: HP:0100315
Parent terms: is a Cerebral inclusion bodies
